# KLF10 (KLF transcription factor 10)

Organism: Homo sapiens
Source: ChEA3 tissue library, adipose
Content: genes co-expressed with the factor in samples of this tissue

Co-expressed genes (300):
KLF11, PIM1, KBTBD2, ETV3, GPCPD1, YTHDC2, SEMA4A, MAP3K8, SPATA13, NFATC2, SFPQ, USP12, AC006978.6, ETS2, ANXA1, EOGT, REV1, TRIB1, BNIP2, USPL1, RNF138, PTPRE, EIF4EP1, AGO4, AGFG1,
SOCS3, WSB1, SAMSN1, CHD1, FAM107B, FYRD1, ENPP4, SELP, CDV3, UBL3, NAB1, EMP1, RNF19A, CD69, IL6R, ZDHHC17, LRCH1, PELI2, RASA2, PLEKHF2, UBC, CSRNP1, MCL1, LUC7L2, SRSF11,
ZNF10, ZNF700, CD93, AGTPBP1, PTGER4, RIOK3, HECA, MCTP1, H3-3B, N4BP2L1, ITGB3BP, SELE, PELI1, EML4, CR2, FBXO3, PHF10, ARHGAP19, CD200, SELENOP, HNRNPH1, LRRC70, GAS7, CEBPG, CSDE1,
A2M, ZNF24, PPP1R15B, SPARCL1, CRY2, SKAP2, PPM1A, CD46, TARBP1, FBXL3, ASXL1, AFTPH, THAP12, MGAT4A, MTF2, PAXBP1, KLF6, FCHO2, TM6SF1, THOC1, ADGRL4, RP11-488L18.4, FBXW7, RIPK1, ESYT2,
ZNF224, TENT2, ARL15, CCNT2, SENP6, ANKRD10, ATP8A1, NOD1, PNRC2, CRY1, DENND11, CPNE8, LONRF3, DSC2, C9orf72, ELOVL7, ZMYND11, ABLIM1, CREBL2, TBC1D15, MAP3K2, DYNC1LI2, ANGEL2, STK38L, JUNB,
SF3B1, CEP120, RPS6KA3, ZNF33A, FAR1, MSL3, BTAF1, ZNF655, ANAPC4, CASD1, ZMAT1, GPR160, DDX42, SLAMF1, GPBP1, MFSD8, SH3BGRL2, NDRG1, EDNRB, FLI1, RNF180, ZNF25, UBA2, RFX2, MAPK8,
MARCHF1, CYRIA, FHIP2A, MTMR12, CCDC82, CWC25, ZMYM6, PABIR2, IQCB1, RGPD6, FNIP2, EIF5, CPSF6, IKBKB, SIPA1L2, PRKAR1A, RBBP6, HLA-E, SRSF10, RBM26, OSBPL9, SV2B, TLL1, DDX59, NLRP3,
KAT2B, ABCA5, ZNF274, UPP1, PCDHB4, GUCY1A1, HLA-DOA, KLF3, CMPK1, NAA16, CYYR1, H2AZ2, ADAMTS4, SMC5, LBR, CALM1, CEP57, AC069282.6, PICALM, PRKAA1, RASSF5, NR2C1, IPMK, PCMTD2, USP4,
PCF11, RHOQ, RIMKLB, PRKCH, TMEM168, STAT5B, POLI, GABPA, ELF1, AC005517.3, PAFAH1B1, NFKBID, RAPGEF4, RGL4, WWP1, AOAH, ARGLU1, KDM7A, SERINC1, LYN, CXorf38, NEK7, SETD3, INPP5D, PECAM1,
RFX3, RBM3, ZBTB21, IFRD1, IVNS1ABP, ZNF736, TM9SF3, EFCAB14, RNF13, ZBTB14, FGL2, EGR2, ZNF326, NEK3, CCDC50, GPRASP1, PCMTD1, PPP2R5C, HHEX, GNS, RRN3P1, DUSP16, VCPKMT, CYTH1, SPAG9,
EPAS1, LIMCH1, MYSM1, ENPEP, CCNY, DPP8, ITIH5, ADGRF5, AP1S2, SLC2A3, SKIL, SRSF8, ABCA11P, TEK, DUSP3, SYTL3, ATG14, CSGALNACT1, CLIC2, PLSCR1, NR1D2, TANC1, PTBP2, AFDN, TENT4A,
LPAR6, ADAM22, CYTH4, CTSO, FANCL, GRHL1, SHTN1, MYCT1, CREM, CXCR4, OTULINL, OGA, TEP1, PCNP, UBXN4, F11R, IL33, SLC25A25, TMEM150C, HLA-DRA, SACM1L, GNG2, EIF4E3, TGFBR2, ARL5B
